Disease: Toxic Encephalitis
Species: Homo sapiens
Database: DisGeNET, all sources
UMLS: C0154659
Class: Injury or Poisoning

Score 0.3 or more (29):
ADCYAP1, ADD3, ADRA1B, ALOX5AP, BCHE, BCL2L1, CASP3, CCK, CD3D, CYP3A5, NQO1, FOS, MTOR, GABRR2, NFE2L2, P2RX1, ABCB1, PLAT, PON1, PRKCD, RNASE6, SRSF5, ST8SIA1, TGM1, TIMP3,
PTGES3, LAT, EGLN1, CRISPLD2
